# MP_DECREASED_COLLAGEN_LEVEL

Organism: Mus musculus
Source: MSigDB 2026.2.Mm, Mammalian Phenotype Ontology

decreased level of the main structural protein of the various connective tissues in animals

Members (11):
Hsd11b1, Ddr2, Ppib, Col1a1, Bgn, Pepd, Col4a1, Prxl2a, Tnni2, Apmap, BC004004

Exact source: MP:0020254
